Organism: Mus musculus
Source: Enrichr library MGI Mammalian Phenotype Level 4 2024
Set type: genes associated with a phenotype
Resource: http://www.informatics.jax.org/

Genes (12):
Bmal1 F11 F12 F7 F9 Klkb1 Kng1 Mgat4b Mgat2 Stxbp5l Txnip Vwf

Set: Increased Partial Thromboplastin Time MP:0012359
